# monosaccharide metabolic process

Organism: Pseudomonas aeruginosa PAO1
Source: Gene Ontology annotations
Aspect: biological process
Evidence codes: IBA biological aspect of ancestor; IEA electronic annotation

The chemical reactions and pathways involving monosaccharides, the simplest carbohydrates. They are polyhydric alcohols containing either an aldehyde or a keto group and between three to ten or more carbon atoms. They form the constitutional repeating units of oligo- and polysaccharides.

Genes annotated directly (4):
- galE (UDP-glucose 4-epimerase): involved in, IBA
- PA1683 (methylthioribulose-1-phosphate dehydratase): involved in, IEA
- PA3430 (aldolase): involved in, IEA
- PA0224 (class II aldolase/adducin domain-containing protein): involved in, IEA

Further genes annotated to more specific terms (24):
pgm, sdaB, pckA, kdsB, epd, PA5439, rpe, aceK, ppsA, PA4636, sdaA, tpiA, PA5327, pgi, fbp, ppc, rpiA, mtlY, gap, kdsA, zwf, PA3001, pgk, rbsK

Identifier: GO:0005996
Synonyms: monosaccharide metabolism
Parent terms: is a carbohydrate metabolic process; is a small molecule metabolic process
Child terms with annotated genes: hexose metabolic process (17); pentose metabolic process (4); L-ascorbic acid metabolic process (1); monosaccharide biosynthetic process (12); monosaccharide catabolic process (5); D-galacturonate metabolic process (1)
